Gene set: MADD
Species: Homo sapiens
Database: Harmonizome dataset Pathway Commons Protein-Protein Interactions
Description: MAP-kinase activating death domain. Tumor necrosis factor alpha (TNF-alpha) is a signaling molecule that interacts with one of two receptors on cells targeted for apoptosis. The apoptotic signal is transduced inside these cells by cytoplasmic adaptor proteins. The protein encoded by this gene is a death domain-containing adaptor protein that interacts with the death domain of TNF-alpha receptor 1 to activate mitogen-activated protein kinase (MAPK) and propagate the apoptotic signal. It is membrane-bound and expressed at a higher level in neoplastic cells than in normal cells. Several transcript variants encoding different isoforms have been described for this gene. [provided by RefSeq, Jul 2008] (NCBI Entrez Gene Database, 8567)
Link: http://www.ncbi.nlm.nih.gov/gene/8567
Set type: interacting protein
Association: protein-protein associations from low-throughput or high-throughput protein-protein interaction data
Measurement: association by data aggregation

Genes (22):
- SMPD3 (sphingomyelin phosphodiesterase 3)
- MAP3K5 (mitogen-activated protein kinase kinase kinase 5)
- PTPRN (protein tyrosine phosphatase receptor type N)
- BID (BH3 interacting domain death agonist)
- FADD (Fas associated via death domain)
- GRK5 (G protein-coupled receptor kinase 5)
- TNFRSF1A (TNF receptor superfamily member 1A)
- TNFRSF10A (TNF receptor superfamily member 10a)
- POT1 (protection of telomeres 1)
- WNK1 (WNK lysine deficient protein kinase 1)
- MYC (MYC proto-oncogene, bHLH transcription factor)
- TNFRSF10B (TNF receptor superfamily member 10b)
- CASP2 (caspase 2)
- VPS13D (vacuolar protein sorting 13 homolog D)
- NPDC1 (neural proliferation, differentiation and control 1)
- SMPD1 (sphingomyelin phosphodiesterase 1)
- MAX (MYC associated transcriptional regulator X)
- YWHAZ (tyrosine 3-monooxygenase/tryptophan 5-monooxygenase activation protein zeta)
- TAF1 (TATA-box binding protein associated factor 1)
- CASP8 (caspase 8)
- MAP4K4 (mitogen-activated protein kinase kinase kinase kinase 4)
- UBC (ubiquitin C)
